establishment of RNA localization (GO:0051236)
Drosophila melanogaster, FlyEnrichr library GO Biological Process GeneRIF Predicted zscore

Set type: genes predicted for the term from their co-expression with genes already linked to it

Genes (20):
bin3, cnk, Dcr-1, emb, Ge-1, mei-41, msps, Naa15-16, Nup154, Nup358, pds5, PolH, POSH, rig, rod, SMC1, snama, Spc105R, Sym, woc
